GO term: gluconate transmembrane transport
Species: Canis lupus familiaris
Database: Gene Ontology annotations
Description: The process in which gluconate is transported across a membrane. Gluconate is the aldonic acid derived from glucose.
Identifier: GO:0035429
Synonyms: gluconate membrane transport
Parent terms: is a carbohydrate transmembrane transport; is a aldonate transmembrane transport
Aspect: biological process
Evidence codes: IEA electronic annotation

Genes annotated directly (1):
- SLC26A7 (solute carrier family 26 member 7): involved in, IEA
